Organism: Homo sapiens
Source: miEAA, NPInter mature

microRNAs (1):
hsa-miR-106a-3p

microRNA set: RP11-305O6.3
